# TBX21

Organism: Homo sapiens
Source: Harmonizome dataset JASPAR Predicted Human Transcription Factor Targets 2025
Set type: transcription factor
Association: target gene-transcription factor associations predicted using known transcription factor binding site motifs
Measurement: association by computational motif search

T-box 21. This gene is a member of a phylogenetically conserved family of genes that share a common DNA-binding domain, the T-box. T-box genes encode transcription factors involved in the regulation of developmental processes. This gene is the human ortholog of mouse Tbx21/Tbet gene. Studies in mouse show that Tbx21 protein is a Th1 cell-specific transcription factor that controls the expression of the hallmark Th1 cytokine, interferon-gamma (IFNG). Expression of the human ortholog also correlates with IFNG expression in Th1 and natural killer cells, suggesting a role for this gene in initiating Th1 lineage development from naive Th precursor cells. [provided by RefSeq, Jul 2008] (NCBI Entrez Gene Database, 30009)

Genes (2500):
PRR20E, H4C15, H3C7, UBE2QL1, KRTAP5-11, PRSS33, GYG2, OPN4, PEX13, ZNF701, SLC38A1, NAALAD2, ANXA8L1, RAB29, VDR, SCYGR5, PPP1R1B, RTL9, XAGE3, AVPR2, GLIPR1, RCAN1, ZBED1, DHRSX, ZDHHC11,
RPS6KA2, HAX1, ST20-MTHFS, ATP1A4, GTF2IRD2B, POU2AF1, CNGA4, FHIP1B, TMEM222, PRAMEF19, RHOD, CNOT6, NAGK, AGXT, MS4A10, FKRP, LGALS3, PCDHB11, MMACHC, CREB3L4, ENPEP, SPATA19, DOK4, LDHAL6A, MARCHF9,
TRIM39, CLVS1, MAP3K20, CENPS-CORT, ZNF843, PDPK1, SP8, S100B, CPHXL, CLCN1, PRDM5, PROC, PARP16, PADI4, ARHGAP39, LILRA4, IPO9, TCAF1, TMEM265, GPC3, OR4X2, USP49, GAST, ZCCHC18, ALDH1A1,
NUDCD1, ENY2, DDX18, TMSB10, GDAP1, AP1S1, CCDC186, LIMK1, SATB2, ARL6, ARHGEF15, LDLRAD1, RIPK2, CES3, MOCOS, ZNF829, ZNF568, PRAMEF18, VEPH1, PLXNA4, SLC25A37, SKOR1, PNKD, SNCA, RAPGEFL1,
MTNAP1, IZUMO4, SPDYE8, TUBB, TRIM6-TRIM34, OR4M2B, RNF8, PRSS51, GDNF, INPP5B, KCNH8, LITAF, NUP210L, RNF225, SLC67A1, KCTD11, COL5A3, MTR, DLAT, GUCA1ANB-GUCA1A, LMTK3, DAND5, FMNL1-AS1, GAD1, CMC4,
TATDN2, SRFBP1, MIOX, ZNF683, NCF2, PAGE1, KRTAP10-11, C1QTNF1, ERLN, EPX, STOX1, CLCF1, ASMTL, ARLN, HRNR, OR4K15, PLCD4, H2BC4, SAA2, SLC13A3, ZNF212, CSPP1, MRPS15, RBBP5, KPNA7,
MTFP1, ICE1, PRPS1L1, DDX11, MYCBP2, FAM156A, CAPZA3, PLCZ1, FGF10, MT1HL1, GJB5, CLEC4C, TPM3, CLEC18B, OIT3, QSOX1, COL4A6, BBC3, PSG4, RASSF3, WDR49, MSANTD3-TMEFF1, EMB, CLDN7, PABPC4L,
COX7C, EHBP1L1, USP26, KRTAP10-10, MS4A2, NDST4, KRTAP5-7, EI24, PCDHA6, TMEM8B, MITD1, MRPL30, PSMG4, DR1, MGLL, PCDHB16, CLRN1, NTN4, GK2, EIF5AL1, PLPP6, COL9A1, ZNF81, ALKBH4, GIMD1,
KRTAP5-2, DLL3, RERGL, SHC1, FXYD5, FDXR, GALNT14, MYD88, CABP7, ADGRE1, MSGN1, ACOT2, EFNA1, DLGAP3, NLRP5, DUXA, SSH1, RABL2A, PHLDB2, OR4F6, ZDBF2, KLHL26, PLSCR3, DUXB, F7,
IP6K3, CTAGE8, CTAGE6, NAE1, REX1BD, GDI2, PLIN4, RPL4, TOMM40L, OR4N2, ALKBH8, KRT18, PLXNA1, FOLR2, RIT2, ATG2A, PLA2G2E, COASY, GPR32, AIPL1, SYT12, BMP4, CLDN16, CDC14A, GOLGA8B,
TAAR2, FLT3LG, NAGA, ZNF613, GDPD3, KAT5, MPG, ANKRD36C, JADE2, TOR1AIP1, LOC105378220, NCCRP1, TMEM9, DCLRE1B, RAD9B, CPT1B, AZIN1, ADH7, SLC9A1, CHID1, LTB, PSMD3, MAGOHB, ATOSB, CSRP1,
ADGRG3, PPP1R9B, OR2A1, ARFGEF2, LAMP2, SLC39A13-AS1, DNAJA4, PPP2R2B, COXFA4L2, TMEM174, CFH, ZSCAN23, CCM2, PISD, GK3, NOL6, ZNF146, IQCJ, PALM3, KMT2B, LMNB1, TMEM71, PCDH11X, PCDH11Y, UBL4A,
SLC2A5, MPP2, MRGPRX4, LILRA1, NUF2, EEF1A1, MLLT11, DND1, POLR1B, SCEL, CSMD3, MCM7, FAM13B, OXCT1, OR4F17, GPNMB, MID2, MYOZ3, PGAP1, ADAMTS13, PLEKHO2, MSMP, NCOA3, MAGEC2, FAM184A,
SLC25A34, RGSL1, XDH, MRPL40, PPP1R15A, BMERB1, ALG10B, HNMT, MS4A15, LRRFIP1, MPZ, MORN2, DHX57, PLAC1, STK4, SLC39A13, GRIN2B, ST18, SLC28A3, PCYOX1L, NDUFAB1, TRPC7, PIM2, NFKBID, TMEM82,
SEC14L2, DPYD, SLC44A4, BEX2, EDEM1, SLC24A4, STPG3, ANKRD36B, GIT2, GLP2R, GSG1L2, CCDC33, PLIN2, NCLN, ZP2, APBA1, TLN1, CES4A, USP7, ZNF382, VSTM1, TIMM23, TIMM23B, NXF2, HVCN1,
KAT2A, SCYGR7, CYTH3, MPC1, SHOC1, UBE2T, ZNF155, NDST3, BRPF3, TLR9, IL21R, ABI3BP, MED12, SIMC1, TMEM170A, SCARB1, CDHR2, EMSY, OR1J4, SLC7A8, DPRX, IGLL1, SCGB1C2, HLA-F, FAM25G,
RPS3, CPM, MSH6, MUC13, PPIAL4E, KRIT1, ANKIB1, ST3GAL5, SIRPB1, OR6C75, TCL1A, DCLK1, PICALM, CEP162, VRK2, TRAPPC8, TNXB, GJA5, FGF17, RAB18, LCN1, CAPN1, EVI5, CDCP1, ZBED3,
ATP6V1B2, FAM53C, NEUROD4, LMBR1, IL7R, FPR1, INPP1, ZNF93, PSAPL1, NPIPA2, NPIPA3, NLRP2, PCDHA4, NDRG1, LSM6, THNSL2, INMT, MRPL15, RBM5, MBD3L2, SPANXN4, STON1-GTF2A1L, APOL5, ZNF92, BFAR,
PARN, TEP1, PER2, DERA, AIG1, GLS2, SEC61A1, PRDX5, OR5A1, ATP10B, GJA1, PLP2, BAIAP2L2, BOD1L2, AP2S1, DIPK2B, SERPINA9, OR7A10, KRT1, VPREB1, NCAM1, DCTN3, NBEAL1, STMND1, PIK3R1,
FBXW2, HPR, NFKBIE, OR8I2, SCAND3, CPXCR1, CRLF3, SH3YL1, ZNF706, MTERF1, FAH, KYAT1, KRT222, PRAMEF2, HNRNPCL4, KLRG1, PRAM1, TSFM, OR14I1, ARHGAP5, PLGLB2, PLG, TET1, GDF3, KLKB1,
PABPN1L, DHRS4L2, CARMIL3, SLPI, POLR3B, ZFP92, CT47C1, CDYL, OR3A1, KRTAP5-10, TMEM100, OR2T2, SLC25A46, CCDC160, SAXO6, OR5D14, OR5H15, OCSTAMP, TRIM28, CST3, MASP1, KRTAP5-3, TIPRL, CHST7, MESP2,
SLC6A20, SINHCAF, SLC38A8, ZBTB10, ZNF566, XRCC5, ZSCAN16, RPEL1, USP34, LITAFD, AOC3, SERPINE1, BDH1, CLPSL2, UBQLN2, PPP4R3B, CFTR, RRP9, PKD1, OR7C1, VSX2, ARHGEF28, SPANXN1, ARID3A, FBXW8,
UBALD1, OXSR1, ZNF584, KHDC4, NDUFA9, AKAP3, ABCG4, COA7, HS6ST3, VPS37D, TMEM123, ZNF454, ANKRD22, COLEC11, F11R, SRRM1, CAPN3, CCDC54, CRTAC1, APOD, TUBB2B, RPGRIP1, SLC39A14, PCSK6, MRFAP1L1,
SLC22A8, SLC25A14, HSD17B4, SEMA6A, NRAS, ZNF444, GABRR2, FAM149A, ZCWPW1, RNASE11, HPX, RBL1, SERINC4, CLASP1, TLCD5, DHCR24, LRRC74A, ANGEL1, ESS2, ITIH2, SLC22A2, P2RY14, PRAMEF12, SLC35F2, RAB39A,
MS4A18, ZNF462, CBX1, SPRR5, SDK1, WFDC12, UTP6, ADAP1, DDX42, OR9Q2, SOX4, AP5M1, RPL39L, YIPF5, SFTPB, ITGAX, CHMP4B, GYPB, TMEM176B, CLIC5, MOB3A, HTR1E, LGALS16, IL38, PUM2,
NLRP4, PRR5L, OR1L6, SMIM31, CELA3B, ASB5, TMEM176A, KRT82, DQX1, CCDC169-SOHLH2, MCOLN2, BYSL, MED20, OR10J4, GYPE, HYAL2, SLC75A1, TMEM63B, ZNF808, ALDH1L1, HDAC3, RELL2, ZNF823, LAPTM5, FAM236C,
UNC13D, OR4A47, TNFSF11, BABAM2, L2HGDH, DMAC2L, TMEM225, ANXA2, PPM1G, NBDY, RPP30, MBIP, UBE2Z, HAUS4, MRPS14, ALG9, GLOD5, DNAAF3, PPM1B, THNSL1, CYP4F2, ZNF404, SLC24A1, GLYATL2, TMEM87A,
CHCHD6, ZNF573, PNLIPRP1, GJA3, P2RY4, GRIK3, NAALADL2, SLC25A28, RNASE7, ZNF618, CRIPTO3, SIDT1, TMEM239, RNF227, CEACAM8, TUT1, OR5AS1, ACSBG1, APH1B, TRPC4, CFAP70, ZIK1, DNA2, TNR, ANO6,
UTY, LYZL6, FMR1, TAF11L7, CARNS1, N4BP2L2, LHFPL7, FOXN2, GARIN3, GPR158, TMEM247, POLA2, VPS37B, ALMS1, HAUS2, LRRC57, INTS7, DTL, HSD17B10, SF3B4, MAGEA9B, ERP27, DENND2C, PFDN4, PPEF2,
TLDC2, CFAP276, TMEM219, DPPA4, DDX46, ZNF136, PDCD2L, MYH4, RHOT2, CLMP, BTN3A3, CEACAM1, TECPR2, CINP, SLC5A7, NFE2L1, CTAGE9, DDX27, VWA3A, DSG2, CARD8, PSME3, CYP17A1, CCDC28A, RSL24D1,
BTBD7, ERCC5, SLC30A3, EFCAB12, SPATA31A6, GRIA4, GGT5, THOC1, CRPPA, OR10K1, CISD1, RNASE4, FAM241A, KRR1, ZNF528, HNF1A, CDC37L1, SLC1A7, NGLY1, FIBIN, PNN, NUTM2G, MUS81, ARMC10, MBOAT1,
OR2A5, ATG16L1, PPP1R13L, POLR1G, NGB, ARMCX6, ASB9, GOLT1A, GNG8, HEMGN, GFOD2, ZNF23, CNGA3, DUSP13B, AGBL1, QPRT, RTEL1, STMN3, PGLYRP3, HTR2C, CMPK1, POMGNT2, UTP4, SAA2-SAA4, TRIM2,
PSMC6, TNFAIP2, FYB1, SLC2A9, DCP1B, CTAG2, PSMD12, RIPOR3, UCP2, SUB1, ZKSCAN5, GOLGA7, BBS12, SF3B2, UGT1A3, ASIC1, CEP170B, CFC1B, MS4A1, TEX50, DEFB125, NDUFAF5, ANKRD55, ZNF479, HERPUD2,
NGFR, SMAP1, CDK17, HLA-DOB, PPP1R3F, GRAMD1B, CRYGS, SGK3, DIXDC1, MICAL3, SPADH, PRMT3, PATJ, IL4, SLC48A1, SH2D4B, BPY2B, BPY2, SLC38A3, PHOSPHO2, KLHL23, CFAP210, SPANXA2, STAC3, RAPSN,
SPINT4, CREB3L1, CFHR4, FBXW12, ZSCAN30, PRB4, OR13D1, UNC80, STRIP2, TDRD5, RAB33B, OR2A12, LMBRD1, GPR15, SERTAD4, DBN1, MTPN, DDN, SPHK1, KLHL30, HTR4, CREBZF, SPATA12, PLCXD1, MFSD12,
PLK2, DLEC1, ADH1C, IST1, OR5K4, PIGU, ZNF274, KCNN2, KEL, ZNF24, LRRC42, ATAT1, IL1RAPL1, IL13RA2, CDK18, ALS2, FAM216A, BUB1B-PAK6, NOLC1, TMPRSS11D, ARHGAP40, PLPPR2, CALY, LRTM1, KCNE4,
PTPMT1, CELF1, NDUFS3, TNFSF12, OR5K3, KLC3, LEPROTL1, MYLK, LMNB2, EIF3E, RGS18, TPBG, SARDH, FAM124A, TOP3B, GALP, TMEM263, CHRM2, PRAMEF26, ANO4, IGFBP3, LRG1, TMIGD3, GPR155, SGO2,
PYM1, TIGIT, ZBTB47, COMMD3-BMI1, ACOT4, MIURF, TNFRSF9, ZNF569, CCDC15, LRIG1, EPHB3, CARD16, OR13C8, NBPF19, LRWD1, PFN3, KCNJ9, TMUB1, RUNX2, TMEM151B, THOC3, NPR2, XKR6, AP5S1, IGSF9,
GNAI1, ZBTB32, PRCC, TUBA4B, MS4A6E, LGALS14, DFFA, OR2B6, CYB5R2, LMAN2L, DNAJB4, TCEAL8, PRB3, STMN4, APOBEC3A_B, BMPER, ZDHHC3, SGSM3, PDE6C, OTUB1, SCN10A, HOGA1, PRR9, DRD3, PRRT4,
CEACAM4, FAIM, DNAAF11, IL18BP, KIAA0825, ATP11C, FCN3, SPRY2, BACC1, ERLEC1, AKR1C3, REEP3, RNASEH2A, UBR2, TRIM46, HECTD1, NPHP4, CDH11, TSC22D1, TNFRSF14, FDX2, ZNF154, DPPA5, MOSMO, NLRP12,
DSC3, PIK3R6, OASL, LOC112694756, COL19A1, MOGAT1, VASH1, CLDN14, NOTO, PRIMA1, ZNF550, TRMT9B, TNNC1, GGACT, RAD52, LZTS1, SSPN, SERPINC1, CCDC187, EXOC4, MAPK9, PDP2, TARP, RBM33, PKIG,
MAP1S, NANOG, HS3ST3B1, FXYD6-FXYD2, VPS36, TTC27, SYNGAP1, CACNG1, UQCRC2, UBE2R2, HOMER2, LILRA6, TSNAX, COX5A, G6PC2, NDUFV2, MDGA1, USP32, GRIPAP1, RHOBTB1, MIA3, FLII, IL24, GKN1, LAMB3,
FEM1C, IFNA4, ZNF777, USP14, SCYGR4, CRACDL, SRL, CT55, SIGLEC7, IFNG, SCRN2, MAP3K7CL, KHDRBS2, LYPD6, FBLIM1, APOA2, SOAT1, ZNF184, PLEKHF2, SLC12A9, IPO5, FUBP1, GIPC2, FBXL22, JMJD1C,
KANSL1, CBLN2, GFM2, NSA2, OR11H1, MMP24, IKBKB, WDR55, ZNF570, INF2, ZSCAN22, AREG, RNF214, IL1B, TBP, ZNF835, MYH6, ALDH3B1, CSDC2, ZBTB12, GPRC5D, HCRT, LYRM1, AFAP1L1, SMARCA5,
KLHDC9, MPHOSPH9, KRTAP10-8, TELO2, FAM135B, TSEN2, SNRNP35, MORN4, TBXA2R, EPB41L5, HERC6, IPCEF1, SH2D3C, C2CD4D, MAP2K6, KRTAP20-1, EMP3, GNPDA1, LCE1B, CHRFAM7A, PRMT5, ZNF529, ARHGAP27, MAPRE1, SENP3,
ARTN, NUMBL, OR8G1, CCDC89, MTRES1, SBK2, SPATC1L, GNG7, RITA1, SLC35H1, RAB26, GMEB1, CIMIP3, IL3RA, ZNF710, TNFRSF18, SLC16A8, CARHSP1, SRMS, PIGP, TSPAN6, GTF2H2, TOPORS, NPHP1, OTULIN,
VSIG2, SH3D19, MDH1B, FASTKD2, GPR6, ZNF707, COL28A1, GJD4, TMEM225B, SARS1, SH3BP5, PLAC8, PCDHB3, SLC4A4, TEK, FSHB, CERS2, ALPP, CLIC6, SSR1, PSMC3IP, MRS2, GPBAR1, COL25A1, ZNF782,
TMEM169, OR5C1, TMEM218, MMP3, OR4E1, TAAR8, PYHIN1, DHRS9, GPR25, FSHR, ABHD14A, PSMD13, SIRT3, ABT1, DCDC2B, PRKG2, FAM107A, ABCE1, STRIP1, SLC67A2, CHRNE, WTAP, ZNF112, TMEM39B, ZNF783,
SLAMF7, SKA2, GSTM3, ABRACL, CENPC, YOD1, CYP4F3, GP9, ZFP62, ENTHD1, BSN, SPPL2C, ADGRF1, AKR1B10, NABP2, ACAA1, SERPINI1, PDCD10, AFF1, GPR22, ERCC8, NDUFAF2, TAFA2, FHIP2B, VCX3B,
ADGRB3, VPS52, RPS18, BRMS1L, PHKG1, OR5M11, SPTLC3, PALMD, KCNK2, ABCA12, PRAF2, ATP6AP2, LGALSL, WNT8A, TINAG, FCSK, ZNF71, CMA1, IL23R, ST3GAL4, IGSF3, HBD, CNOT2, TEX10, SLCO1B1,
KRABD1, FANCD2OS, PPIAL4D, PPIAL4G, PPIAL4H, TUNAR, DEDD2, XRCC3, TRIML2, RNF224, HSPA12A, PAFAH2, IGFN1, STYXL2, SWI5, ACTG2, OR1D2, MRGPRX2, NIPSNAP1, PPP1CC, BDKRB2, PRR11, HLA-DMA, PDGFRL, IPO8,
CDH17, SART3, OR13H1, PLEKHG7, PDE7A, TUBG1, RANBP6, INTS2, MEX3C, CUL1, AKR1C2, ZNF107, DEFB116, PAQR8, ATCAY, CIMAP1C, HSPBP1, RIOK3, KRTAP19-7, CWC27, PDLIM2, DKK3, BCAP29, OR2A2, MED21,
OTOGL, PERM1, WBP2NL, SIGLEC8, BORCS5, MYO1B, PABPC1L2B, IRF4, CEP20, OR9I1, AKNA, CTTN, SP7, DEFB124, MBLAC1, GDPD4, AAMP, MORN3, ZNF679, GPR19, SLCO2B1, METTL18, SUFU, CTSE, AIFM2,
OR5B3, SPRR1A, SLC35D1, POLD4, RMDN3, C1QL3, MYH13, WNT5A, IFITM3, ATP13A4, AARD, POMT1, CAPN11, SLC68A1, CLEC12B, POU3F4, ZNF367, TMEM72, STS, ATP13A5, GNA12, HOOK2, ATG4D, DDX60, SP100,
SAMD4B, GMFG, NR1I2, DBNL, STUM, KLK2, WDR26, CRCT1, ANGPT4, PNPLA7, SNTB1, TEX15, TGIF2, LGALS9C, GPX8, IL12A, DEFB103A, BUD13, CYP11B1, LYG1, FKBP3, SGO1, FFAR1, ZFC3H1, SERPINA7,
HMOX1, TLL1, BTBD16, PFN2, GRHL3, CALML4, TMED3, WASF1, CDC40, ACIN1, FBXO44, CPAMD8, PCF11, YLPM1, SMIM15, SOX30, FABP4, HBZ, RFXAP, ARID1A, HDHD2, COG6, DLGAP4, PLEKHA4, IGFBP2,
MPP7, MILR1, ZFAND6, FTSJ3, SUPT5H, RPS16, RORC, BPI, USP45, CFAP141, PAQR7, HNRNPCL1, HNRNPCL3, MRPS11, MRPL46, RAG2, MINDY4B, CASP12, ITGAL, FZD9, TDRD6, TMED7-TICAM2, MRTFB, NMU, KRT28,
NUBPL, XTBD1, MPV17L, ZKSCAN7, POLR3GL, ANKRD34A, UPF3B, ZNF232, NAP1L5, GPA33, PLK4, TPD52, TMEM61, RNF39, NUMB, ZNF705B, ZNF44, PDZK1, CCDC71, FAM3D, GABRG3, HDGFL2, ETS2, ZKSCAN8, ADPRS,
TIPE2, TNFAIP8L2-SCNM1, GPR4, MEPCE, GRAMD2A, KLHL13, TNNI3, CEP164, KRTAP4-6, HEATR4, SNX9, CYBRD1, ACSF2, DEK, CHAC2, GP2, SMG5, TMEM79, ELP5, PSORS1C2, MT1B, ADGRE2, SYN2, ANAPC11, PCDHGA2,
CACNA1F, OR10G9, ICAM3, PF4, ADAM29, CDC6, CABIN1, ERP44, ZAP70, G3BP2, BCL2L14, HPSE2, FABP7, ETNPPL, AIF1, INTS5, SPACA5, MPHOSPH10, IGFL1, ZNF671, SERPINA12, ASIC3, HLF, CCN6, MYH8,
FZD5, APOL4, RBM10, ASB8, EDF1, HSFX3, BAAT, FASLG, DNPEP, SLC9B2, SYNGR2, TRIM49B, TRIM49C, PRLH, M6PR, SEMA4C, CHURC1, HYAL3, NAA80, PLAG1, AIM2, CDC14C, TRNT1, IL5RA, MT1A,
AP4M1, PCDH10, HYOU1, DYNLL2, BROX, AMOTL1, PSAT1, MUC21, SPMIP7, FBXO41, MRPS10, NHERF4, SMARCB1, SLC12A2, NRBF2, SPRR4, LDB3, SMIM47, ZNF471, ST13, EZHIP, SPINT1, RBBP7, FAM162A, TMEM216,
CMTM8, HSPB9, DES, GPR33, AP3M1, ERBIN, ANP32B, SCOC, FBXO22, DCUN1D5, CLEC3A, KCND3, EEF1AKMT4-ECE2, TGM3, P2RY13, ASZ1, WHAMM, KIF4A, BTBD10, P2RX6, CKAP2, PGAM4, STIM2, LMTK2, TSSK4,
SPRR2B, TMEM210, FOXO3B, BEST4, PLXNC1, USP38, LGMN, WDR12, INTS14, ZAN, ACOD1, RIMS3, FAM174A, KIF20B, SULT2A1, ZNF540, LTF, ETS1, PCP4L1, ERCC6L2, LSM8, TAC4, TBX10, CCDC197, TREML1,
DUSP12, DRC7, RBP3, KRT77, ZPR1, DYNC1I2, GLIS2, CHAF1A, ACSL5, RWDD3, SLC22A13, EXTL3, SMG9, RPL5, ZBTB42, COX7B, POLK, PMM1, HECA, CADM1, ATP5MGL, SSC5D, ROBO4, CTSK, POLDIP2,
ACER3, VMA12, PDE1C, TBC1D19, ZNF391, VPS29, NANOS3, PPP4R2, DRAXIN, IKZF1, HMGCLL1, VN1R1, KRT12, ULK3, MYF5, FLG, SBDS, STX2, EDN1, CPA5, RPA3, HBQ1, RIC8B, MARCHF8, ALG8,
TCEAL4, RPL26L1, PBRM1, CUL2, LCE3E, CRLF1, SCNN1B, EEF1E1, TRIT1, HAL, NEDD8, NEDD8-MDP1, GMPR2, ARHGAP28, LRFN3, GPR142, MMP19, NMRAL1, KRTAP9-1, CSNK2A3, EFTUD2, DNAAF19, VCPKMT, RNF138, CELA3A,
ZBTB41, DIDO1, OR6K6, TTC24, SH2B3, HNRNPD, CUBN, PEX5L, TCF7L2, PLPP7, NOX4, SLC23A1, FUT4, PIWIL4, IL15, GPR15LG, SPTBN4, SNAPC4, ANKRD66, ZFP90, CATSPER2, YES1, CNPY1, LRRC52, TRMT44,
TRAPPC2L, OR2AJ1, SMYD3, PLEKHB2, SPNS3, ZNF169, RPL27, SATL1, ZNF711, CSNK2A2IP, ZNF792, ABHD12B, RAD23A, TEF, IGIP, SIGLEC1, SRXN1, CIBAR1, PITHD1, KBTBD4, TMIE, C1D, MEF2C, GATA1, MON2,
ERICH3, PQBP1, LHX6, PLEKHG3, ZNF492, TCP10L, IVD, RGPD1, KCNC2, RPL37, HOXD3, ANKUB1, ZNF451, HGD, PTHLH, IHO1, TENT5D, GLMN, LILRB2, AKR1C1, PAX7, CTCF, RAB41, RCAN2, APBB1IP,
LMO7, BMP15, ZW10, AKR1C4, TBC1D12, GALC, UGT3A2, SLC7A11, EIF5B, DPCD, SUOX, MRC1, CXCL11, NUTM1, GSTA5, SLC30A8, CRYGN, KCNH1, HSD17B1, RP1L1, TMEM45B, TSPAN12, DNAJA1, APTX, COL26A1,
PNLDC1, H2AC11, DNM1L, INKA1, KIF2B, DNAI1, IQCF5, ZNF174, POP7, KLHL22, SPATA31H1, TTC28, SIPA1, NOD1, ARL8B, SPEM3, GOLPH3L, ZNF639, NOP10, IL11RA, MAGEA10, CCNDBP1, CCNT1, CD226, BCR,
REG1B, CEP63, SCPPPQ1, ATAD2, MECOM, MUC15, RNF144A, CHST9, TRIP11, OR2M5, AK5, MIPEP, TUBB8B, FERMT2, CCT3, TMEM190, GAN, SYMPK, UQCC1, DGKE, TBC1D23, DUSP11, HMGN2, TGFBR2, ISLR,
PRSS23, AKT1, CATIP, HBB, GSDMB, RAB30, RIPPLY2, NNMT, SLC2A14, ZRANB3, INTS13, GLB1L3, PFKFB1, ZNF333, CWC22, PPP2R5B, LIPM, UBE2D4, URGCP, CORIN, KIF16B, SNCG, GNPTAB, ACKR5, DPH7,
AP3B1, ESR1, UGT1A5, PDILT, ULBP3, INPP4B, VAMP5, NEK11, RBM22, HPD, CD163L1, CHGA, BSND, CLDN1, HLA-DQB2, TPD52L3, INHBC, ALKBH6, TNFRSF13B, KCTD16, SEC23A, BSG, PRRT1, SHISAL2B, MC2R,
TRIM65, PLA2G2F, GRID2, GSDMC, HOXA7, SCG2, KCNA10, SRD5A3, GPHN, CIMIP4, CD1B, SLC25A2, DOP1B, FNDC5, SMIM40, PRAMEF14, CHD8, ENDOU, OR2J3, ZNF197, ATG101, LCE7A, NOSIP, OR7A5, SCAMP2,
WFDC5, GJA10, RDH10, RNF149, AGPAT1, NLGN1, ZNF626, TNFAIP1, FRMPD3, A4GALT, CCND1, ELOVL3, ANKMY2, PYGO2, TSPAN13, ZNF761, RLN1, RLN2, TM9SF4, RBMX, TBR1, ARHGEF7, SPOUT1, SIPA1L2, TMEM205,
ODF4, SUN5, NPAS3, EPB42, NUDT7, SPATA20, SNRPE, SSBP4, ST8SIA5, UCHL1, FBXL2, LIMA1, PSG6, ZIC4, H1-8, TRAPPC5, GP5, FTMT, TPST2, ATXN7L2, EGR2, NSD2, HCRTR1, SFTPD, BRD7,
ZNF595, NLRP9, SARS2, ASXL1, PDIA5, LDHD, MLF1, GLI2, TFR2, SH3BP2, SUDS3, MAP3K14, CCZ1B, CDY1, PMPCB, FAM13C, PKN3, ICAM2, FOXD3, SCAND1, TOGARAM2, TTR, ITGB1BP1, VCX2, VCX3A,
COX6B1, NDUFA13, TSSK6, OR2A7, ASAH2, B3GNT4, KYNU, GLYATL1, RIOK2, CCDC32, CIROP, KRTCAP3, POTEB, PRSS2, CYP11B2, LGALS7B, CCL27, IL36A, HSPBAP1, ZSWIM5, ZNF491, AZIN2, SRP72, BEST2, TMC2,
OR52M1, ERMN, CARD10, OR6C1, SPRED3, GGN, CFAP20DC, RAB2A, SPRR2F, TMEM260, DSE, MIMS2, ANG, CYFIP2, RSPO2, KLHL6, NCOA4, ARF3, MARCHF7, USP50, SLC5A9, ZNF43, TRAF3IP3, CD209, POLE3,
ZP4, CCDC92, PRR14, CATSPERG, TRIM40, ROPN1B, TRIM43, FAM171B, MLANA, MPND, OSBPL10, LYZ, CAPRIN1, HTR3E, CLIC1, HBG1, PRDX2, LRRC37A3, RASSF6, SYCP1, DGCR6L, ARNT2, ACCS, PPP2R3C, MCAM,
SYCE1, B9D2, COL4A4, MKKS, FKBP1C, CD6, NPPB, REELD1, H2AC4, FCN2, SELL, TCTN1, MPZL1, SENP7, CCDC183, CLDN34, TPRG1, DTWD2, LRCOL1, TREML4, AHSG, CHRNB4, MEIOSIN, BSPH1, KIF2A,
GBP2, USP51, CCDC154, SIGLEC6, URM1, OR5H14, HFM1, HAUS5, ZNRF2, CPLX3, VWC2L, BCL2L12, TMPRSS4, CYLC2, LCE1D, MPV17, MPP3, HAUS1, ATP5F1A, ACTL7A, AMH, BAG2, USP19, ADORA2A, IER3IP1,
NHLH2, COG5, MSRB1, CTNNBL1, CFAP95, TAS2R41, DNAJC12, MDC1, TVP23A, ECE1, GPATCH2, SPATA17, ARF5, PTOV1, FBL, HPS1, CD86, KRT33B, LILRB4, CDCA2, KCTD9, RPS9, UGT2B4, DCAF8L2, TTC29,
SRSF10, NANOS1, FSTL5, CPSF3, KCNS1, TMPRSS7, ANO9, ICAM4, KRABD4, YPEL3, OLFM2, ZNF219, CHADL, INCENP, OTOP3, MAFK, ZNF331, BTBD19, NXPE4, FABP12, PCDH7, RGL4, PGGT1B, S100A4, S100A3,
CEL, EPYC, H4C7, RETSAT, DPY19L2, CSNK2A2, CIB3, PITX2, RAB6D, TAAR9, TMEM38B, ADAM18, ITPRID1, PIAS2, SHROOM4, NTMT2, CXCL8, ACY3, ZNF205, S100A6, CNTF, SCML2, NAT10, ADAM33, XAGE1A,
HMCES, PROP1, SAMD12, P3H3, OR51D1, PPAN-P2RY11, PITPNM1, TNFSF12-TNFSF13, CANX, IGSF6, TRIM5, OR56A3, CLEC10A, IFT52, RPL23, CERS6, PLS1, SPRR1B, ALKBH3, PPP2R5A, OPTC, CLDN19, ZNF266, UNC13A, MTMR4,
CWC25, SNU13, NGEF, MAP3K12, ATRAID, FGGY, PADI6, SERHL2, BTBD2, PPP1R14C, MRPS18B, NR3C1, VDAC2, S100A5, SERPINA2, ITLN2, BDKRB1, NPIPB7, SDR9C7, SVIL, SLC22A7, TRMT11, BCL3, USP33, PRR15,
MSS51, OLA1, CD55, MROH7, KIAA0408, TWNK, PALD1, AMY1A, ZNF275, MARCHF6, AGL, KRT20, USP3, PLK1, HSF4, SHPRH, TAS2R7, TRIM55, TRIM15, MMP1, GPR35, KLK6, ATP6V0E2, DDB1, ACSM2B,
SEH1L, ACSM5, UBE2B, CDKL3, BCS1L, SLC4A1AP, ZNF524, EVPLL, GTF2F2, SPTSSA, ABHD18, SPATA31A1, SPATA31A7, SPATA31A5, HOPX, NLRP13, MS4A6A, PAX5, TNFRSF10B, BEX4, ANKRD17, AZU1, DPF2, PARD3, TFG,
SOX3, LRCH2, MUSK, ATOSA, NPIPB6, FAM167A, ATP6V0A4, ZBTB3, HEXB, ESRRB, KLHL20, SIGLECL1, NOCT, SPPL3, DESI2, ADAM22, RAB9A, C1QB, OR5L2, HDAC7, LCN15, HSD17B3, VPS72, GARIN6, DTNA,
PSD3, SPANXB1, LANCL2, CENPW, SLF1, TNIP3, TTC9, SLC35G2, TRIM49D2, TOP6BL, EFEMP1, ARL14EPL, RAX2, NR5A2, CDKL1, CLPS, MCCC2, DHX33, CCL4L2, IL26, FAM50B, ZNF610, KLHL33, SLC25A44, TEX101,
GPR78, ISY1-RAB43, ZFPM2, TPRN, SPDYE11, SPDYE17, LTBR, OR2F2, DOCK11, SERPINA1, CHCHD2, KRT4, PEX7, PAM16, MYL1, PGM5, VTN, CCSER2, TPSB2, SPMIP6, AADAC, SPTAN1, CALCOCO1, SCGB2A1, HEPHL1,
TAF1, SEBOX, EVI2A, ABCC10, ZNF827, SMYD2, IFNAR2, DSCAM, CPT1A, NXT1, VPS8, PLCL2, FGG, NLRP6, DHX16, ADRA1B, RBM8A, AMTN, NSUN3, NSG2, SFTPA1, DOK2, CCDC179, LYPD8, TPH2,
NUP214, RAMP3, RPUSD4, SIRAL1, OCM, ERC2, CLN8, SEC23B, PLA2R1, ANKRD44, F12, LCE3D, CXCR1, GGNBP2, WDR44, TMX2, SLK, IFT25, STK31, GUCY2F, FUT6, XRCC6, RRAD, TRA2A, PAMR1,
PPM1F, FMC1-LUC7L2, KIAA1143, FA2H, TAS1R2, MROH2A, PLEKHG6, AMT, ZNF646, ZNF774, WDR73, HOXB7, RPS27, SERTAD3, ANXA13, UGP2, SRSF1, TIMP2, CLK3, NCAPH2, LMF2, EMC2, RBSN, LHFPL3, CES5A,
DNAJC21, DOK6, COPS2, HOXB3, HOXB6, RAP1A, N4BP3, FAM161A, LYPD1, TLR10, SEC16A, PNPT1, CBR4, IL17F, OR8B8, JAK2, PIP5KL1, ZSWIM9, AADACL2, GPS1, TMEM198, RBPJL, SEMA4B, IRF6, PROZ,
F5, S100A9, BPY2C, NPY5R, AMBN, OR14J1, PI3, SCAI, IL33, ERGIC2, CHN1, OR4C5, HSPE1-MOB4, ZNF831, SLC39A11, LRRC8C-DT, INSIG1, ERC1, BTN1A1, UXT, ECI1, CUL5, OR2T1, HSPB7, CBR1,
CCDC39, GYG1, PHEX, MOG, ZNF563, RHBDF2, CARTPT, HNRNPH3, PTPN2, LAP3, CD68, TAS2R1, NR2C2, FNDC9, DEFB104A, ITGB1, KRT33A, GALNT5, TAF11L9, TAF11L10, FGF21, MS4A8, COQ9, CIAPIN1, SLC17A4

Link: https://ncbi.nlm.nih.gov/gene/30009
